BHK-21_cell
Homo sapiens, Enrichr library Jensen TISSUES

Set type: genes or proteins expressed in a tissue or cell type
Resource: http://tissues.jensenlab.org/

Genes (10):
SERHL2, SUPT20H, BEAN1, POLR3D, TAF1, TRIM52, MBTPS2, CBX8, DAD1, ERF
